# Peyronie Disease

Organism: Homo sapiens
Source: DisGeNET, all sources
Class: Disease or Syndrome

Score 0.3 or more (1):
- TGFB1 (transforming growth factor beta 1)

Score 0.1 to 0.3 (1):
- HDAC2 (histone deacetylase 2)

Score below 0.1, mostly text-mined (39):
SMAD3, PARP1, CCND1, IL6, LOX, SMAD2, MMP2, MMP9, CCL2, ACTB, ADA, ADORA2B, TSPO, CASP3, RUNX2, CHRM3, DCN, FGF2, HIF1A, IFNA2, IGF1, IL1A, IL1B, LIPA, SMAD7,
SERPINE1, PDE4A, SERPINA1, PPP1R1A, PTN, PTX3, TGFBR1, WNT2, PDE5A, HDAC9, POSTN, SETD2, HDAC7, TWIST2

UMLS: C0030848
